# acute retinal necrosis syndrome

Organism: Rattus norvegicus
Source: Rat Genome Database disease ontology annotations
Evidence codes: ISO sequence orthology

Mild to fulminant necrotizing vaso-occlusive retinitis associated with a high incidence of retinal detachment and poor vision outcome.

Genes annotated directly (3):
- Ifng (interferon gamma): ISO PMID:12928903
- Itga2 (integrin subunit alpha 2): ISO PMID:19387084
- RT1-CE13 (RT1 class I, locus CE13): ISO PMID:2801857

Identifier: DOID:3611
Synonyms: acute retinal necroses; acute retinal necrosis
Parent terms: is a retinitis
